Organism: Homo sapiens
Source: miEAA, NPInter precursor

microRNAs (2):
hsa-mir-6838, hsa-mir-107

microRNA set: TCTN1
